# ZNF660 (zinc finger protein 660)

Organism: Homo sapiens
Source: ChEA3, Enrichr query co-occurrence library
Content: the 300 genes that most often appear with the factor in gene lists submitted for enrichment analysis

Co-occurring genes (297):
EGR1 AURKB FGFR1 KLF12 NCOA3 ZKSCAN7 DPYSL2 LCOR LRIG1 NBEA TET1 ZEB1 SESN3 MEF2C ZNF382 PXDN ZNF354C DDR2 ZFHX4 TNIK ZBTB20 ZNF521 RNF144A CDH6 HOOK1
TRAF3 DLEC1 PLXDC2 PTP4A3 HIP1 HDAC9 CSRNP3 CD200 CLMN CCND2 SALL2 ABCA1 CXCL10 ZNF43 CPA4 LPP CDON STOX2 ZNF711 VCAN JARID2 TOX CADPS2 ZNF423 ARHGAP42
RORA HHAT VAV3 PBX1 GUCY1A1 KLF7 NFIX SATB1 MN1 HOOK2 IGF2BP2 TNS1 GPC6 MELTF PLAG1 NFIC NRXN3 BCL11B PRKG1 ARL4C FZD9 ONECUT2 GLIS3 ZNF426 RIPOR2
THBS1 LHFPL6 MEX3A DCC JAKMIP2 ZNF502 RALGPS2 TXNIP NFIB PCDHGA5 ADAMTS5 TCF7L2 EPHA4 CHD6 ZBTB10 LPAR1 CACNA1A KIT NPTX1 GUCY1A2 THRB MYLK ROBO2 SCUBE3 AFF3
BHLHE40 IL6ST METAP2 WNK3 NMNAT2 DCLK1 TNFRSF19 SETBP1 WASF3 PCDHB16 PYGO1 SMIM29 ZNF429 METAP1 GLI2 PTGS1 ARNT2 GPM6B SOX11 SOX4 ID4 RUNX1T1 JAM2 ZNF608 CPXM1
PIGU ZNF462 RBMS3 ZNF501 CD44 PPP1R16B ZNF35 ZNF93 PREX2 DST ZBTB16 RSPO3 RAB3C LRATD2 SEMA4D AKT3 PTPRD CUX2 PLXND1 ZSCAN2 RBM24 CYYR1 ZNF772 KCNQ5 MAFB
MAPK10 SOX5 SORBS2 GRAMD1B IRAK3 ITGB8 PDZD2 ENPP2 KIF5C NEGR1 LIN28A GRK3 EFNB2 SLITRK4 AKAP12 LSAMP SLC8A1 SEMA6A GSN PLCL1 TNFSF4 SPRED1 FOXP1 ZIK1 RNF150
ARID4A PCDH17 ZNF445 ZNF253 MAP1B LIFR NAV1 KCNT2 FMO4 SV2A KMT2C LRCH4 DOCK1 NMNAT3 PCYT1B SLIT1 FADS1 KAT6B RCAN2 ZNF141 CRISPLD1 COLEC11 ZEB2 BDNF KCNMB3
TCF7L1 UNC13A CLGN LIN7A LIN28B SOX9 OSER1 ZBED3 PIEZO2 ZNF154 ZNF677 PRKCB DOCK10 TGFB2 FAT4 PLPP3 MAGI2 AUTS2 PRICKLE2 FXYD6 AKR1B1 ANK3 SGO1 ZNF704 PDPK1
NES NFASC SLIT2 PPP1R9A SRGAP3 ZNF467 LAMA2 LAMA4 EBF1 PPL NRIP1 RUNX2 EHD3 DRAXIN MPPED2 MRTFA CYP7B1 NEXN SLCO3A1 RGMA MYO5A CHRDL1 PLXNC1 GNG2 RBFOX2
ZNF528 CEP68 SLC43A2 SERPINB8 ZC3H6 HECA PCDH18 SYT11 LDB2 PDE1C XYLT1 IRF2BP2 NUAK1 PTPRG ABCB1 ZNF300 ZNF493 ZNF85 KIF1A FBN1 DNMT3B MYEF2 DNAJB4 VSIG2 MEST
ITGA9 GDF11 EPAS1 NPAS3 RTN1 CAMK4 TLE4 RFX3 SEMA6D SLC7A11 TTLL7 NFIA CHD7 HEYL TINAGL1 PDGFRA CREB5 STK33 ZMAT1 MEIS1 FGF14 ZNF74
